rRNA pseudouridine synthase activity
Gallus gallus, Gene Ontology annotations

Catalysis of the reaction: a uridine in rRNA = a pseudouridine in rRNA. Conversion of uridine in an rRNA molecule to pseudouridine by rotation of the C1'-N-1 glycosidic bond of uridine in RNA to a C1'-C5.

Identifier: GO:0120159
Parent terms: is a pseudouridine synthase activity; is a catalytic activity, acting on RNA
Aspect: molecular function
Evidence codes: IEA electronic annotation

Genes annotated directly (1):
- DKC1 (dyskerin pseudouridine synthase 1): enables, IEA
